organic acid:sodium symporter activity (GO:0005343)
Mus musculus, miEAA, GO Annotations indirect mature

microRNAs (13):
mmu-miR-1187, mmu-miR-1198-5p, mmu-miR-297a-5p, mmu-miR-297b-5p, mmu-miR-297c-5p, mmu-miR-466a-5p, mmu-miR-466d-5p, mmu-miR-466e-5p, mmu-miR-466i-5p, mmu-miR-466k, mmu-miR-466l-5p, mmu-miR-466p-5p, mmu-miR-511-3p
